Organism: Homo sapiens
Source: DSigDB
Evidence: PubChem bioassay activity

Targets (3):
- PTBP1 (polypyrimidine tract binding protein 1)
- AR (androgen receptor): Potency 29.8493 uM
- EHMT2 (euchromatic histone lysine methyltransferase 2): Potency 10.0 uM

Compound: CITICOLINE SODIUM
